# positive regulation of proteasomal ubiquitin-dependent protein catabolic process

Organism: Xenopus tropicalis
Source: Gene Ontology annotations
Aspect: biological process
Evidence codes: IBA biological aspect of ancestor; IEA electronic annotation; ISS sequence or structural similarity

Any process that activates or increases the frequency, rate or extent of the breakdown of a protein or peptide by hydrolysis of its peptide bonds, initiated by the covalent attachment of ubiquitin, and mediated by the proteasome.

Genes annotated directly (2):
- klhl40 (kelch like family member 40): acts upstream of or within, ISS
- socs4 (suppressor of cytokine signaling 4): acts upstream of or within, IEA

Genes annotated directly: involved in, IBA (12):
axin2, clu, csnk1e, det1, fbxo22, gsk3a, gsk3b, LOC116406464, pabir2, rnf180, trib1, trib2

Further genes annotated to more specific terms (3):
- cdc20 (cell division cycle 20)
- cdc20b (cell division cycle 20B)
- fzr1 (fizzy/cell division cycle 20 related 1)

Identifier: GO:0032436
Synonyms: up regulation of proteasomal ubiquitin-dependent protein catabolic process; up-regulation of proteasomal ubiquitin-dependent protein catabolic process; upregulation of proteasomal ubiquitin-dependent protein catabolic process
Parent terms: is a regulation of proteasomal ubiquitin-dependent protein catabolic process; is a positive regulation of proteasomal protein catabolic process; is a positive regulation of ubiquitin-dependent protein catabolic process
Regulates: positively regulates proteasome-mediated ubiquitin-dependent protein catabolic process
Child terms with annotated genes: positive regulation of anaphase-promoting complex-dependent catabolic process (3)
